RNA polymerase II CTD heptapeptide repeat phosphatase activity
Bos taurus, Gene Ontology annotations

Catalysis of the reaction: RNA polymerase II large subunit CTD heptapeptide repeat--phospho-L-serine/threonine (consensus YSPTSPS) + H2O = RNA polymerase II large subunit + phosphate.

Identifier: GO:0008420
Synonyms: CTD phosphatase activity; RNA polymerase II carboxy-terminal domain phosphatase activity
Parent terms: is a protein serine/threonine phosphatase activity; is a RNA polymerase II CTD heptapeptide repeat modifying activity
Child terms with annotated genes: RNA polymerase II CTD heptapeptide repeat S2 phosphatase activity (1); RNA polymerase II CTD heptapeptide repeat S5 phosphatase activity (2); RNA polymerase II CTD heptapeptide repeat S7 phosphatase activity (1)
Aspect: molecular function
Evidence codes: IBA biological aspect of ancestor; IEA electronic annotation; ISS sequence or structural similarity

Genes annotated directly (4):
- LOC112445820 (RNA polymerase II subunit A C-terminal domain phosphatase SSU72-like): enables, IBA; IEA
- RPAP2 (RNA polymerase II associated protein 2): enables, IEA; ISS; IBA
- E1BAB2: enables, IBA; IEA
- SSU72 (SSU72 homolog, RNA polymerase II CTD phosphatase): enables, IEA; ISS; IBA

Genes annotated directly: enables, IEA (7):
RPRD1B LOC112441581 CTDSP2 CTDP1 LOC112441582 CTDSPL CTDSP1

Further genes annotated to more specific terms (2):
PPP1CA, PPP2CA
